ZNF587B (zinc finger protein 587B)
Homo sapiens, ChEA3 tissue library, urinary

Content: genes co-expressed with the factor in samples of this tissue

Co-expressed genes (300):
PSMD10P1, SRP72P2, ZNF814, RP11-474L11.5, ZNF587, ZNF552, SMG1, AC002543.2, OMG, THADA, ZNF321P, RP1-168P16.3, RP1-315G1.1, NPIPB4, KRR1P1, PROX2, AVL9, RP11-631M21.7, SPDYE2, ZNF264, CLDN20, ZNF551, RP11-420K10.1, ZNF320, DDX18P5,
ARL17B, KCNRG, ZNF562, RP3-522J7.5, ZNF207, NRBF2P5, TOR1AIP2, BMP2KL, RP11-114M5.1, POU5F1P4, BNIP3P42, RP11-75A9.3, ZNF417, GK5, POLR2J3, WASH5P, TAS2R13, RP11-665C16.1, GDAP2, ZNF808, UBN2, KANSL1, ZNF440, ZNF708, RP11-11M20.2,
RP11-420K14.6, ZNF549, GPATCH2L, RPL23AP50, RP11-578F21.1, NKTR, RP11-124L9.1, RSKR, BRI3BPP1, GS1-165B14.2, CTD-2540L5.9, SPDYE10, ARIH1, CRIPTOP5, UBAP1L, TAS2R30, SFT2D2, GS1-124K5.2, ACTR3C, SLX4IP, C6orf163, DLEU1, RP11-473O4.1, AC010240.2, SPDYE16,
CTD-2062A1.2, ZNF100, N4BP2L2, ZNF846, MGA, RP11-829H16.5, MCM9, LIMD1, SPATA31G1, PFN1P2, DCLRE1C, ZNF451, SRMP2, SMG1P1, UBE2CP1, MAVS, RP4-814D15.1, ZNF561, RP11-1174L13.2, ZNF621, ESR2, CENATAC, RWDD4P1, ALOX12P2, AP004289.1,
RP11-793H13.12, CFLAR, NAPB, ZNF514, IPO5P1, ZNF8, TRIM13, RP11-226E21.4, CTD-2522E6.4, ZNF17, BMS1P1, SIDT1, ZNF121, RP11-22B10.3, INTS6, DIP2C-AS1, RP11-351O1.4, ANKMY1, CRLF3, RPL23AP70, MLANA, SPICE1, USP31, SENP5, NKPD1,
KARS1P1, NF1, ZNF506, RP5-1100E15.4, ZNF37BP, HERC4, ZNF107, SLC35A3, ZNF776, ZNF586, CTD-2245F17.3, DGKH, RP11-995C19.2, RP11-532F6.2, MPV17L, EP400P1, BTBD18, HMGB1P14, ZNF81, SAR1B, ZNF780B, TMEM161B, RPL10AP1, CATSPER2, SPG11,
LCOR, ZNF619, RP4-633I8.3, NHLRC2, MAPKAPK5, RP11-798G7.4, ZNF611, ANGEL2, RP4-800G7.3, POU5F2, ZNF799, ARID1B, TMC7, VMAC, ZNF28, RP11-346C16.1, RC3H1, RP11-420A21.1, RP3-472M2.2, RP11-556O9.4, PLEKHH1, MAK, ZNF546, SMG1P3, RP11-477E3.2,
TATDN2P2, ZNF736, NDUFA3P2, ZNF675, RPL32P3, ZFP14, RP11-241J12.1, RP11-451H23.1, DPH6, RAD51B, S100PBP, RBM28, SPDYE3, RP11-99A14.1, ARGFXP2, RABGAP1L, ZNF557, ZNG1A, RP11-308D16.1, ZNF765, ZNF528, BNIP3P25, AC109486.1, TSEN2, RP1-179N16.3,
ZBTB37, ZFYVE26, SLC60A2, ZNF493, PPARGC1B, CDC42EP3P1, VPS53, LRRC37A2, CTD-2026D20.3, TSSK4, CATSPERB, RP5-1049G16.4, TAS2R3, TAS2R4, MARCKSL1P1, SLC30A7, GAPDHP42, TPM3P9, KNOP1P2, TYRO3P, WDR27, AVIL, ELK4, NSUN4, SUZ12P1,
RP1-95L4.2, RP11-430C7.2, SPDYE8, ZMYND19P1, AC074141.3, CRACR2A, RPL7L1P3, RP11-74D7.1, ZNF460, ZNF600, ODCP, PLEKHM1P1, GOLGA3, TRMT44, AC002400.1, REL, RP11-90P5.1, LINS1, RP11-188C12.2, TAS2R31, NOPCHAP1, TIGD1, XRRA1, ATP8A2P2, SMG1P7,
ZNF548, ZNF429, ZNG1F, MARK2P8, FAM186B, RP11-436M15.1, MTND4P32, ZNF283, FARP2, LRIG2, THAP6, ZNF430, RP11-1023L17.1, PGAP1, ZNF431, POLR2J2, TAS2R15P, ZNF544, ZNF790, NUFIP2, AGO3, COA1, AAK1, FSIP2, CPSF2,
RPL34P21, PCBD2, POM121L7P, HCAR1, MTCO1P19, CTD-2623H2.7, CCSER1, ZNF397, ZNF26, FNTA, ZNF652, PSMG4, RP11-288K12.1, RP11-5N19.3, ZNF714, ARFGEF3, ACOXL, RP11-30L15.4, ZNF891, ACP6, ETF1P2, POC1B, BNIP3P8, RGS17, METTL8
